Organism: Homo sapiens
Source: KEA3, PIPs library
Content: binding partners predicted by PIPs

Interacting proteins (43):
BCAR1 BLNK BTK CBL CBLB CRKL CSF1R CSK CTTN DLG1 ERBB2 ERBB3 FGR FNBP1 FYN GRIK2 INSR JAK2 KIT LCK LCP2 LYN PCNA PDGFRA PDGFRB
PSEN1 PTPN6 RASA1 RPSA SH3BP2 SHC3 SOS1 STAT5A SYK TXK TYK2 U2AF1 VAV1 WAS WASL WIPF1 YWHAZ ZAP70

Kinase: MAP4K1 (mitogen-activated protein kinase kinase kinase kinase 1)
